Organism: Homo sapiens
Source: DisGeNET, all sources
Class: Finding

Score 0.1 to 0.3 (35):
NPHP1 PDE6D OFD1 CEP104 KIAA0586 KIAA0753 PIBF1 ZNF423 RPGRIP1L C2CD3 TCTN3 B9D1 TMEM216 TMEM138 SUFU AHI1 MKS1 INPP5E CC2D2A TMEM237 CPLANE1 TMEM231 TCTN1 CSPP1 CEP290
ARMC9 B9D2 TMEM107 TICRR TMEM67 CEP41 CEP120 ARL13B FAM149B1 KIF7

Disease: Molar tooth sign on MRI
UMLS: C1865060
